# monoatomic cation transmembrane transporter activity

Organism: Homo sapiens
Source: Gene Ontology annotations
Aspect: molecular function
Further genes annotated only to more specific terms: 633
Evidence codes: IDA direct assay; IEA electronic annotation; ISS sequence or structural similarity; TAS traceable author statement

Enables the transfer of cation from one side of a membrane to the other.

Genes annotated directly (6):
- PKD1L3 (polycystin 1 like 3, transient receptor potential channel interacting): contributes to, ISS
- SLC29A4 (solute carrier family 29 member 4): enables, ISS (has target start location external side of plasma membrane; has target end location cytoplasmic side of plasma membrane; has input N-methyl-4-phenylpyridinium; occurs in choroid plexus); IEA
- ROMO1 (reactive oxygen species modulator 1): enables, IDA PMID:29545371
- PKD2L1 (polycystin 2 like 1, transient receptor potential cation channel): contributes to, ISS; IEA
- TRPM1 (transient receptor potential cation channel subfamily M member 1): enables, IDA PMID:21278253; IEA
- CHRNE (cholinergic receptor nicotinic epsilon subunit): enables, TAS PMID:8872460

Genes annotated directly: enables, IEA (13):
- SLC30A1 (solute carrier family 30 member 1)
- SLC30A10 (solute carrier family 30 member 10)
- SLC30A2 (solute carrier family 30 member 2)
- SLC30A3 (solute carrier family 30 member 3)
- SLC30A4 (solute carrier family 30 member 4)
- SLC30A5 (solute carrier family 30 member 5)
- SLC30A6 (solute carrier family 30 member 6)
- SLC30A7 (solute carrier family 30 member 7)
- SLC30A8 (solute carrier family 30 member 8)
- SLC30A9 (solute carrier family 30 member 9)
- SLC41A1 (solute carrier family 41 member 1)
- SLC41A2 (solute carrier family 41 member 2)
- SLC41A3 (solute carrier family 41 member 3)

Identifier: GO:0008324
Synonyms: transmembrane cation transporter activity
Parent terms: is a monoatomic ion transmembrane transporter activity
Child terms with annotated genes: monoatomic cation channel activity (334); proton transmembrane transporter activity (188); solute:monoatomic cation symporter activity (123); ATPase-coupled monoatomic cation transmembrane transporter activity (54); monoatomic cation efflux transmembrane transporter activity (2); metal ion transmembrane transporter activity (442); amino acid:monoatomic cation antiporter activity (5)
